Gap junction alpha-3 protein (Cx46)
Therapeutic Target Database, literature-reported target

Gene: GJA3
Synonyms: Connexin-46
Class: Gap junction-forming connexin
Function: Gap junctions are dodecameric channels that connect the cytoplasm of adjoining cells. They are formed by the docking of two hexameric hemichannels, one from each cell membrane. Small molecules and ions diffuse from one cell to a neighboring cell via the central pore. Structural component of lens fiber gap junctions.

Drugs by highest clinical status
Investigative: octanol (inhibitor)
